Organism: Homo sapiens
Source: ChEA3 tissue library, prostate
Content: genes co-expressed with the factor in samples of this tissue

Co-expressed genes (299):
TACSTD2, GPRC5A, IRAK2, SGPP2, NR1D1, CEACAM1, VGLL1, DUSP5, SERTAD2, CLCF1, GAREM1, TJP2, NTN4, KRT23, TNFRSF21, KLF5, ELK3, WFDC2, ETS2, MYO5B, NAV2, MET, C3orf52, ADGRF1, MYZAP,
ZSWIM6, OTUD4, ITGA2, LMO7, SMCO2, MACC1, TNFAIP3, CEACAM5, PPP4R4, CEACAM6, B3GNT3, FOXQ1, PTPRH, HIVEP2, CD40, PSTPIP2, IL7, ETV6, INPP1, CYP24A1, IL15RA, SLC20A2, CLDN1, SYNJ2, ELF1,
BACH2, LGALS3, TTC9, MALL, IFNGR2, AKR1C1, IER5, GALNT5, B4GALNT3, BIRC3, SQOR, RARRES1, KPNA7, UGCG, PPARD, RP11-314N13.10, TIAM1, FBXO34, SMURF1, DUOXA1, ETS1, NEURL3, CD59, NCCRP1, SQSTM1,
DUOX2, FGD6, GCNT3, TNFAIP2, IFFO2, EPHX3, MYOF, KRTAP3-1, ELF3, NPAS2, GRB7, ELF4, TGIF1, EDN1, TSPAN3, RELB, ARSJ, NHS, SPRED2, LCN2, CXCL17, GADD45A, ARHGAP42, FHL2, TRIP10,
TRAF1, BACE2, LAYN, RP11-640B6.1, TNIP1, TEAD1, ITGB8, DEFB1, AMPD3, CD55, SDCBP2, APOL1, UBD, CCL2, GABRR2, PIM1, DEDD2, SNX9, PPTC7, NFKBIA, ANXA1, MXD1, TICAM1, KLF10, N4BP1,
TMPRSS4, MMP7, SESTD1, ZC3H12C, STAT5A, SERPINB3, ANKLE2, SCAF4, MAST4, LYN, MYO1B, MAP3K8, NFKB1, GCLM, AKIRIN2, DRAM1, ARHGAP21, DHRS9, SOX7, HAPLN3, ICAM1, LOXL4, ZBTB7C, NCOA7, MUC4,
FA2H, SIK3, HRH1, SWAP70, CXCL16, SLC25A28, CDKN2B, MUC20, GPX2, IFNAR2, EGR4, NFKBIE, SPNS2, LURAP1L, ABTB2, GCSAM, PTPRK, SLC14A1, IER3, TMEM92, ARHGEF28, TRIO, PATL1, PISD, TRIM47,
VNN1, HMOX1, ARHGAP27, TIPARP, RGCC, DTX4, SAT1, CYP4F11, GABRP, ADAM8, EZR, SCGB1A1, MAP3K9, RIPK4, RUNX2, AC069513.1, NECTIN4, PPP1R15A, FRMD6, LRRC8A, SH3RF2, NCOA3, TPM4, TM4SF1, ZFP36L1,
ACVR1, HAS3, ADGRF4, TRAF3IP2, IRF2, GRHL1, ARRDC2, WWC2, ANO6, CYP2A6, SCGB3A1, BMAL2, PITPNC1, MPZL2, KRT17P1, PROSER2, BMP2, PLAUR, CLIC6, ZSWIM4, ATP2B4, CAPN2, PDE8A, RNASE7, SLC16A5,
ZNF750, CLIP4, CDCP1, ARL14, GRHL3, TTLL4, CREB5, DST, KRT12, ADAMTS9, PTGS2, RASAL2, PIK3IP1, CLCA4, SERPINB1, KLK10, PML, NXPE2, PLIN2, SLK, GRAMD2B, RP11-385D13.1, CD44, CSF3, HBEGF,
COXFA4L3, PRSS22, MAPK6P3, HCG4B, ADM, RP3-389A20.5, RAB11FIP1, SLC34A2, SERPINB4, ALS2CL, CAPN8, TPCN1, OR2I1, FBXW10B, PRDM1, CAB39, PDLIM4, LHFPL2, ZNF185, CDC50B, LYST, PTPN12, RAET1L, IST1, GLIS3,
PPP4R1, ABI1, PHLDB2, ITPRIP, BTG3, CYLD, RP11-443P15.2, CLINT1, PLEKHG6, PAX9, MTUS1, IL4R, GARIN4, AKR1C2, AC013444.1, TAB2, DAPP1, TNFRSF1A, PARD3, ANKRD36C, CHST15, RP11-247I13.6, SLC9C1, EGFR

Transcription factor: SMAD3 (SMAD family member 3)
